Disease: short-rib thoracic dysplasia 9 with or without polydactyly
Species: Mus musculus
Database: Alliance of Genome Resources disease annotations
Description: An asphyxiating thoracic dystrophy that has material basis in homozygous or compound heterozygous mutation in the IFT140 gene on chromosome 16p13.
Identifier: DOID:0110097
Synonyms: conorenal dysplasia; conorenal syndrome; Mainzer-Saldino chondrodysplasia; Mainzer-Saldino disease; Mainzer-Saldino syndrome; MZSDS
Parent terms: is a asphyxiating thoracic dystrophy; is a autosomal recessive disease; is a cerebellar ataxia; is a retinitis pigmentosa
Evidence codes: IEA electronic annotation; TAS traceable author statement

Associated genes (1):
- Ift140 (intraflagellar transport 140): implicated, TAS (Ift140<b2b1283Clo>) | implicated via orthology, IEA based on IFT140 (Hsa)
